Set: PMC10076288-41598 2023 32669 MOESM3 ESM.xlsx-Feuil1-Supplementary Table 3 Mendelian Randomization For Blood Expressed Genes eQTLGen And CHA Enhancer 3D Mapped Gene-Disease Pairs TCFL5
Species: Homo sapiens
Database: Enrichr library Rummagene transcription factors
Study: PMC10076288
Set type: gene sets mined from supplementary tables of open-access papers
Resource: https://rummagene.com/

Genes (19):
CORO1A, GLT1D1, HLA-DQB1, HLA-DQB2, ICOSLG, IFNAR2, IFNGR2, IKZF3, IRF1, ITGAL, MRPL23, MRPL51, NCAPD2, PFKL, TAPBPL, TBX6, TMPRSS3, ZFP36L1, ZNF688
